PMC3235520__F1
Homo sapiens, Harmonizome dataset PFOCR Pathway Figure Associations 2024

Proposed model of the type I interferon induction by HIV-1 and HIV-1-infected cells (Pathway Figure Optical Character Recognition, )

Study: PMC3235520
Link: https://pfocr.wikipathways.org/figures/PMC3235520__F1.html
Set type: pathway
Association: protein-pathway associations extracted from figures in published literature
Measurement: association by literature curation

Genes (7):
- CD4 (CD4 molecule)
- CXCR4 (C-X-C motif chemokine receptor 4)
- IRF3 (interferon regulatory factor 3)
- MYD88 (MYD88 innate immune signal transduction adaptor)
- PDC (phosducin)
- TLR7 (toll like receptor 7)
- TLR9 (toll like receptor 9)
